GO term: regulation of AMPA glutamate receptor clustering
Species: Mus musculus
Database: Gene Ontology annotations
Description: Any process that modulates the frequency, rate or extent of AMPA glutamate receptor clustering.
Identifier: GO:1904717
Synonyms: regulation of alpha-amino-3-hydroxy-5-methyl-4-isoxazole propionate selective glutamate receptor clustering; regulation of AMPA receptor clustering
Parent terms: is a regulation of glutamate receptor clustering
Regulates: regulates AMPA glutamate receptor clustering
Child terms with annotated genes: positive regulation of AMPA glutamate receptor clustering (9)
Aspect: biological process
Evidence codes: IDA direct assay; IMP mutant phenotype; ISO sequence orthology

Genes annotated directly (6):
- Frrs1l (ferric-chelate reductase 1 like): acts upstream of or within, IMP (has input Gria1) PMID:29276473
- Shisa6 (shisa family member 6): involved in, IMP PMID:26931375
- Shank3 (SH3 and multiple ankyrin repeat domains 3): acts upstream of or within, IMP PMID:21558424
- Shisa7 (shisa family member 7): involved in, IMP PMID:29199957
- Slc7a11 (solute carrier family 7 (cationic amino acid transporter, y+ system), member 11): acts upstream of or within, IMP PMID:25429150
- Iqsec2 (IQ motif and Sec7 domain 2): involved in, ISO

Shown not to apply (1):
- Shisa7 : involved in, IDA PMID:31601770

Further genes annotated to more specific terms (9):
Dlg4, Git1, Grip2, Nsf, Pick1, Ppfia1, Snx27, Ssh1, Zdhhc2
